microRNA set: GO0008073 ornithine decarboxylase inhibitor activity
Species: Homo sapiens
Database: miEAA, miRWalk GO mature

microRNAs (8):
- hsa-miR-10a-5p
- hsa-miR-17-5p
- hsa-miR-222-3p
- hsa-miR-26b-5p
- hsa-miR-29a-3p
- hsa-miR-30b-5p
- hsa-miR-320a-3p
- hsa-miR-92a-3p
